Organism: Homo sapiens
Source: DSigDB
Evidence: PubChem bioassay activity

Targets (12):
- PIM1 (Pim-1 proto-oncogene, serine/threonine kinase)
- PIM2 (Pim-2 proto-oncogene, serine/threonine kinase)
- ITPKC (inositol-trisphosphate 3-kinase C)
- VDR (vitamin D receptor): Potency 44.6684 uM
- ATXN2 (ataxin 2): Potency 28.1838 uM
- NFKB1 (nuclear factor kappa B subunit 1): Potency 5.0119 uM
- NFE2L2 (NFE2 like bZIP transcription factor 2): Potency 18.3564 uM
- KAT2A (lysine acetyltransferase 2A): Potency 28.1838 uM
- ATAD5 (ATPase family AAA domain containing 5): Potency 25.9185 uM
- GEM (GTP binding protein overexpressed in skeletal muscle)
- USP1 (ubiquitin specific peptidase 1): Potency 56.2341 uM
- CYP3A4 (cytochrome P450 family 3 subfamily A member 4): Potency 2.5119 uM; Potency 3.1623 uM

Compound: 4,5,6,7-tetrabromobenzotriazole
